# Endocannabinoid hydrolases

Organism: Homo sapiens
Source: HGNC gene groups

The endocannabinoid system (ECS) defines two types of endogenous agonist: esters and amides of fatty acids. The esters and amides are synthesised by two independent enzyme systems; separate hydrolases also terminate their action. The functions of these endocannabinoids are primarily mediated through two G protein-coupled receptors (encoded by CNR1 and CNR2).

2-arachidonoylglycerol hydrolases (3):
ABHD12 MGLL ABHD6

N-arachidonoylethanolamine hydrolases (3):
- FAAH (fatty acid amide hydrolase)
- FAAH2 (fatty acid amide hydrolase 2)
- NAAA (N-acylethanolamine acid amidase)

Identifier: HGNC group 3502
Child terms with annotated genes: 2-arachidonoylglycerol hydrolases (3); N-arachidonoylethanolamine hydrolases (3)
